# cataract 46 juvenile-onset

Organism: Caenorhabditis elegans
Source: Alliance of Genome Resources disease annotations
Evidence codes: IEA electronic annotation; IMP mutant phenotype

A cataract that has material basis in homozygous mutation in the LEMD2 gene on chromosome 6p21.

Associated genes (1):
- lem-2 (LEM protein 2): implicated, IMP PMID:32666044 | implicated via orthology, IEA based on LEMD2 (Hsa)

Identifier: DOID:0110243
Synonyms: cataract, Hutterite type; CTRCT46; juvenilae cataract Hutterite type; juvenile cataract, Hutterite type; juvenile-onset cataract-46 with or without arrhythmic cardiomyopathy
Parent terms: is a autosomal recessive disease; is a cataract
